Curated Gene Ontology annotations of one organism
Evidence codes: ISS sequence or structural similarity

NADH dehydrogenase (ubiquinone) activity (molecular function, GO:0008137)
- MT-ND4L (NADH-ubiquinone oxidoreductase chain 4L): enables, ISS

mitochondrial inner membrane (cellular component, GO:0005743)
- MT-CYB (Cytochrome b): located in, ISS
- MT-ND4L: located in, ISS

respiratory chain complex I (cellular component, GO:0045271)
- MT-ND4L: part of, ISS

Organism: Calomys musculinus
